GO term: positive regulation of myotube differentiation
Species: Xenopus tropicalis
Database: Gene Ontology annotations
Description: Any process that activates, maintains or increases the frequency, rate or extent of myotube differentiation. Myotube differentiation is the process in which a relatively unspecialized cell acquires specialized features of a myotube cell. Myotubes are multinucleated cells that are formed when proliferating myoblasts exit the cell cycle, differentiate and fuse.
Identifier: GO:0010831
Parent terms: is a regulation of myotube differentiation; is a positive regulation of striated muscle cell differentiation
Regulates: positively regulates myotube differentiation
Child terms with annotated genes: positive regulation of skeletal muscle fiber differentiation (1)
Aspect: biological process
Evidence codes: IBA biological aspect of ancestor; IEA electronic annotation; ISS sequence or structural similarity

Genes annotated directly (2):
- atp11a (ATPase, class VI, type 11A): acts upstream of or within, IEA
- rbm24 (RNA binding motif protein 24): acts upstream of or within, ISS | involved in, IBA
